# STX6

Organism: Homo sapiens
Source: miEAA, NPInter mature

microRNAs (28):
- hsa-miR-1-3p
- hsa-miR-130a-3p
- hsa-miR-130b-3p
- hsa-miR-148a-3p
- hsa-miR-148b-3p
- hsa-miR-149-3p
- hsa-miR-152-3p
- hsa-miR-19a-3p
- hsa-miR-19b-1-5p
- hsa-miR-206
- hsa-miR-26b-3p
- hsa-miR-301a-3p
- hsa-miR-301b-3p
- hsa-miR-3074-3p
- hsa-miR-3151-5p
- hsa-miR-3176
- hsa-miR-361-3p
- hsa-miR-4295
- hsa-miR-454-3p
- hsa-miR-501-3p
- hsa-miR-502-3p
- hsa-miR-513a-3p
- hsa-miR-519a-3p
- hsa-miR-519b-3p
- hsa-miR-519c-3p
- hsa-miR-613
- hsa-miR-760
- hsa-miR-889-3p
